Organism: Homo sapiens
Source: Harmonizome dataset GeneSigDB Published Gene Signatures
Set type: PubMedID
Association: gene-PubMedID associations by PubMedID of publication reporting gene signature
Measurement: association by data aggregation

Genes (48):
- SCRG1 (stimulator of chondrogenesis 1)
- MSLN (mesothelin)
- UPP1 (uridine phosphorylase 1)
- EN1 (engrailed homeobox 1)
- KRT16 (keratin 16)
- GABRP (gamma-aminobutyric acid type A receptor subunit pi)
- ART3 (ADP-ribosyltransferase 3 (inactive))
- GAL (galanin and GMAP prepropeptide)
- CRYAB (crystallin alpha B)
- PGBD5 (piggyBac transposable element derived 5)
- RARRES1 (retinoic acid receptor responder 1)
- GABBR2 (gamma-aminobutyric acid type B receptor subunit 2)
- ZIC1 (Zic family zinc finger 1)
- BCL11A (BCL11 transcription factor A)
- CHST3 (carbohydrate sulfotransferase 3)
- ELF5 (E74 like ETS transcription factor 5)
- FOXC1 (forkhead box C1)
- ROPN1B (rhophilin associated tail protein 1B)
- BMAL2 (basic helix-loop-helix ARNT like 2)
- SFRP1 (secreted frizzled related protein 1)
- PALS2 (protein associated with LIN7 2, MAGUK p55 family member)
- EGFR (epidermal growth factor receptor)
- TTLL4 (tubulin tyrosine ligase like 4)
- CXCL8 (C-X-C motif chemokine ligand 8)
- TTYH1 (tweety family member 1)
- GJB3 (gap junction protein beta 3)
- SERPINB5 (serpin family B member 5)
- IGF2BP3 (insulin like growth factor 2 mRNA binding protein 3)
- UGT8 (UDP glycosyltransferase 8)
- KRT5 (keratin 5)
- MID1 (midline 1)
- SOD2 (superoxide dismutase 2)
- COL9A3 (collagen type IX alpha 3 chain)
- KRT6B (keratin 6B)
- SOX11 (SRY-box transcription factor 11)
- DSC2 (desmocollin 2)
- PAX6 (paired box 6)
- ASS1 (argininosuccinate synthase 1)
- S100A8 (S100 calcium binding protein A8)
- FABP7 (fatty acid binding protein 7)
- PSAT1 (phosphoserine aminotransferase 1)
- BBOX1 (gamma-butyrobetaine hydroxylase 1)
- LY6D (lymphocyte antigen 6 family member D)
- RAB4B (RAB4B, member RAS oncogene family)
- SLPI (secretory leukocyte peptidase inhibitor)
- VGLL1 (vestigial like family member 1)
- PLAAT1 (phospholipase A and acyltransferase 1)
- MMP7 (matrix metallopeptidase 7)

Gene list: 16491124-SuppTable2
Study: PMID:16491124
Link: http://genesigdb.org/genesigdb/signaturedetail.jsp?signatureId=16491124-SuppTable2
